PD231563
Homo sapiens, Probes & Drugs

Targets (4):
- LMNA (lamin A/C): biochemical pActivity 4.85
- NPSR1 (neuropeptide S receptor 1): biochemical pActivity 7.0
- SMN1 (survival of motor neuron 1, telomeric): biochemical pActivity 5.0
- MAPT (microtubule associated protein tau): biochemical pActivity 4.95
